Organism: Caenorhabditis elegans
Source: WormEnrichr library GO Molecular Function 2018
Set type: genes annotated to a Gene Ontology molecular function

Genes (9):
- acr-3 (Acetylcholine receptor subunit beta-type acr-3)
- eat-2 (Neuronal acetylcholine receptor subunit eat-2)
- unc-38 (Acetylcholine receptor subunit alpha-type unc-38)
- unc-63 (Acetylcholine receptor subunit alpha-type unc-63)
- lev-1 (Acetylcholine receptor subunit beta-type lev-1)
- acr-12 (AcetylCholine Receptor)
- acr-2 (Acetylcholine receptor subunit beta-type acr-2)
- unc-29 (Acetylcholine receptor subunit beta-type unc-29)
- acr-16 (Acetylcholine receptor subunit alpha-type acr-16)

Gene list: acetylcholine-gated cation-selective channel activity (GO:0022848)
